Organism: Dictyostelium discoideum
Source: Gene Ontology annotations
Aspect: biological process
Evidence codes: ISS sequence or structural similarity

Genes annotated directly (1):
- DDB_G0293946 (DUF339 family protein): involved in, ISS

GO term: protein-FAD linkage
The formation of a linkage between a protein amino acid and flavin-adenine dinucleotide (FAD).
Identifier: GO:0018293
Parent terms: is a protein modification process
